# mutation frequency: increased

Organism: Nakaseomyces glabratus CBS 138
Source: Candida Genome Database phenotype annotations

The frequency with which mutations occur.

Genes whose perturbation gives this phenotype (1):
- MSH2 (mismatch repair ATPase MSH2): null, haploid, classical genetics PMID:27020939
